# cerebellar atrophy, visual impairment, and psychomotor retardation

Organism: Saccharomyces cerevisiae S288C
Source: Alliance of Genome Resources disease annotations
Evidence codes: IEA electronic annotation

A syndrome that is characterized by cerebellar atrophy, visual impairment and psychomotor retardation and that has material basis in homozygous mutation in the EMC1 gene on chromosome 1p36.

Associated genes (1):
- EMC1 (Emc1p): implicated via orthology, IEA based on EMC1 (Dme), EMC1 (Hsa)

Identifier: DOID:0081276
Synonyms: CAVIPMR; EMC1-RELATED CONDITION; EMC1-RELATED DISORDER
Parent terms: is a autosomal recessive disease; is a syndrome; is a Vision Disorders; is a Psychomotor Disorders; is a primary cerebellar degeneration
